Interrupted aortic arch
Homo sapiens, Human Phenotype Ontology gene annotations

Non-continuity of the arch of aorta with an atretic point or absent segment.

Identifier: HP:0011611
Synonyms: Atretic transverse aortic arch
Parent terms: is a Abnormal aortic arch morphology
Child terms with annotated genes: Interrupted aortic arch type B (1)

Genes with this phenotype in their diseases (22):
- CHD7 (chromodomain helicase DNA binding protein 7): CHARGE syndrome (ORPHA:138, frequent)
- DGCR2 (DiGeorge syndrome critical region gene 2): velocardiofacial syndrome (OMIM:192430, 2/16)
- DGCR6 (DiGeorge syndrome critical region gene 6): velocardiofacial syndrome (OMIM:192430, 2/16)
- DGCR8 (DGCR8 microprocessor complex subunit): velocardiofacial syndrome (OMIM:192430, 2/16)
- DIS3L2 (DIS3 like 3'-5' exoribonuclease 2): Perlman syndrome (OMIM:267000)
- ESS2 (ess-2 spliceosome associated protein): velocardiofacial syndrome (OMIM:192430, 2/16)
- FGFR1 (fibroblast growth factor receptor 1): Encephalocraniocutaneous lipomatosis (ORPHA:2396, occasional)
- FOXF1 (forkhead box F1): alveolar capillary dysplasia with misalignment of pulmonary veins (OMIM:265380, 1/37)
- FRYL (FRY like transcription coactivator): Pan-Chung-Bellen syndrome (OMIM:621049, 2/14)
- GATA6 (GATA binding protein 6): Pancreatic hypoplasia-diabetes-congenital heart disease syndrome (ORPHA:2255, very rare); heart defects, congenital, and other congenital anomalies (OMIM:600001, 1/15)
- KDM6A (lysine demethylase 6A): Kabuki syndrome 1 (OMIM:147920, 1/30)
- KMT2D (lysine methyltransferase 2D): Kabuki syndrome 1 (OMIM:147920, 1/30)
- KRAS (KRas proto-oncogene, GTPase): Encephalocraniocutaneous lipomatosis (ORPHA:2396, occasional)
- MMP21 (matrix metallopeptidase 21): heterotaxy, visceral, 7, autosomal (OMIM:616749)
- MYCN (MYCN proto-oncogene, bHLH transcription factor): Feingold syndrome type 1 (ORPHA:391641, occasional); Feingold syndrome type 1 (OMIM:164280, 1/77)
- MYRF (myelin regulatory factor): cardiac-urogenital syndrome (OMIM:618280, 1/2)
- PLXND1 (plexin D1): Common arterial trunk (ORPHA:3384, occasional)
- SEMA3E (semaphorin 3E): CHARGE syndrome (ORPHA:138, frequent)
- SMG9 (SMG9 nonsense mediated mRNA decay factor): heart and brain malformation syndrome (OMIM:616920, 1/3)
- SUCLG1 (succinate-CoA ligase GDP/ADP-forming subunit alpha): Fatal infantile lactic acidosis with methylmalonic aciduria (ORPHA:17, very rare)
- TBX1 (T-box transcription factor 1): 22q11.2 duplication syndrome (ORPHA:1727, occasional); DiGeorge syndrome (OMIM:188400); velocardiofacial syndrome (OMIM:192430, 2/16)
- TMEM260 (transmembrane protein 260): structural heart defects and renal anomalies syndrome (OMIM:617478, 1/4)

Further genes annotated to more specific terms (1):
- KDM6B (lysine demethylase 6B)
